Organism: Sus scrofa
Source: Gene Ontology annotations
Aspect: biological process
Evidence codes: IEA electronic annotation

Genes annotated directly (1):
- DUT (deoxyuridine triphosphatase): involved in, IEA

Further genes annotated to more specific terms (4):
TK1 RRM1 TYMS DCTD

GO term: pyrimidine deoxyribonucleoside monophosphate biosynthetic process
The chemical reactions and pathways resulting in the formation of pyrimidine deoxynucleoside monophosphate, a compound consisting of a pyrimidine base linked to a deoxyribose sugar esterified with phosphate on the sugar.
Identifier: GO:0009177
Synonyms: pyrimidine deoxyribonucleoside monophosphate anabolism; pyrimidine deoxyribonucleoside monophosphate biosynthesis; pyrimidine deoxyribonucleoside monophosphate formation; pyrimidine deoxyribonucleoside monophosphate synthesis
Parent terms: is a pyrimidine nucleoside monophosphate biosynthetic process; is a deoxyribonucleoside monophosphate biosynthetic process; is a pyrimidine deoxyribonucleoside monophosphate metabolic process
Child terms with annotated genes: dUMP biosynthetic process (2); dTMP biosynthetic process (5)
